threonine-type endopeptidase activity
Schizosaccharomyces pombe, Gene Ontology annotations

Catalysis of the hydrolysis of internal peptide bonds in a polypeptide chain by a mechanism in which the hydroxyl group of a threonine residue at the active center acts as a nucleophile.

Identifier: GO:0004298
Synonyms: threonine endopeptidase activity
Parent terms: is a endopeptidase activity; is a threonine-type peptidase activity
Aspect: molecular function
Evidence codes: IBA biological aspect of ancestor; IEA electronic annotation; NAS non-traceable author statement

Genes annotated directly (3):
- SPOM_SPAC823.09C (threonine aspartase): enables, IEA; IBA
- pts1 (proteasome core particle subunit beta 5): enables, IEA
- pre3 (proteasome core particle subunit beta 1 Pre3): enables, IEA

Complexes and other annotated entities (1):
- 26S proteasome complex: enables, NAS PMID:20838651
